Organism: Homo sapiens
Source: Enrichr library PhenGenI Association 2021
Set type: genes mapped to variants associated with a trait
Resource: https://www.ncbi.nlm.nih.gov/gap/phegeni

Genes (46):
- ACKR3 (atypical chemokine receptor 3)
- ARAP2 (ArfGAP with RhoGAP domain, ankyrin repeat and PH domain 2)
- AUTS2 (activator of transcription and developmental regulator AUTS2)
- CBLN4 (cerebellin 4 precursor)
- CELF2 (CUGBP Elav-like family member 2)
- COPS8 (COP9 signalosome subunit 8)
- CPNE4 (copine 4)
- FLJ31662
- GPD2 (glycerol-3-phosphate dehydrogenase 2)
- GPR26 (G protein-coupled receptor 26)
- HMGB1P5 (high mobility group box 1 pseudogene 5)
- HOXB3 (homeobox B3)
- HOXD3 (homeobox D3)
- LETR1 (lymphatic endothelial transcriptional regulator lncRNA 1)
- LINC00290 (long independently transcribed non-coding RNA 290)
- LINC00924 (long independently transcribed non-coding RNA 924)
- LINC01241 (long independently transcribed non-coding RNA 1241)
- LINC01243 (long independently transcribed non-coding RNA 1243)
- LRP1B (LDL receptor related protein 1B)
- MAP2K5 (mitogen-activated protein kinase kinase 5)
- ME2P1 (malic enzyme 2 pseudogene 1)
- MIR4445 (microRNA 4445)
- MTND2P8 (MT-ND2 pseudogene 8)
- NLGN1 (neuroligin 1)
- PDK1P1 (pyruvate dehydrogenase kinase 1 pseudogene 1)
- PDZRN4 (PDZ domain containing ring finger 4)
- POU6F2 (POU class 6 homeobox 2)
- PRDM16 (PR/SET domain 16)
- PSAT1 (phosphoserine aminotransferase 1)
- RANP7 (RAN pseudogene 7)
- RNA5SP173 (RNA, 5S ribosomal pseudogene 173)
- RNA5SP231 (RNA, 5S ribosomal pseudogene 231)
- RNA5SP62 (RNA, 5S ribosomal pseudogene 62)
- RNA5SP63 (RNA, 5S ribosomal pseudogene 63)
- RPL12P4 (ribosomal protein L12 pseudogene 4)
- RPL26P5 (ribosomal protein L26 pseudogene 5)
- RPS26P39 (ribosomal protein S26 pseudogene 39)
- RPSAP29 (ribosomal protein SA pseudogene 29)
- SCARNA27 (small Cajal body-specific RNA 27)
- SDK1 (sidekick cell adhesion molecule 1)
- SEC63P2 (SEC63 homolog, protein translocation regulator pseudogene 2)
- SLC35B3 (solute carrier family 35 member B3)
- SMIM21 (small integral membrane protein 21)
- ST18 (ST18 C2H2C-type zinc finger transcription factor)
- TSHZ1 (teashirt zinc finger homeobox 1)
- UBE2WP1 (ubiquitin conjugating enzyme E2 W pseudogene 1)

Gene list: Motion Sickness
